Organism: Homo sapiens
Source: Enrichr library BioPlex 2017
Set type: proteins that physically interact with the named protein or belong to its complex
Resource: http://bioplex.hms.harvard.edu/

Genes (20):
CPNE5 FAM177A1 FMN1 NAPA NBAS PIPOX PRKACB PRKAR1B PRPSAP2 SCFD2 SEC22B SPRTN STX12 STX6 STX7 STX8 STXBP6 UFSP2 VAMP4 VTI1B

Gene set: NAPG
